WAY-304122
Homo sapiens, Probes & Drugs

Targets (5):
- FTL (ferritin light chain): biochemical pActivity 4.45
- KMT2A (lysine methyltransferase 2A): biochemical pActivity 4.75
- MEN1 (menin 1): biochemical pActivity 4.75
- NPSR1 (neuropeptide S receptor 1): biochemical pActivity 4.6
- TSHR (thyroid stimulating hormone receptor): biochemical pActivity 5.1
